Organism: Mus musculus
Source: Mouse Genome Informatics, Mammalian Phenotype annotations of single-gene genotypes

Genes whose perturbation gives this phenotype (5):
- Ccdc88a (coiled coil domain containing 88A): Ccdc88a<tm1Mat>/Ccdc88a<tm1Mat> PMID:21632933
- Dab1 (disabled 1): Dab1<tm1Cpr>/Dab1<tm1Cpr> PMID:17494763
- Reln (reelin): Reln<rl-Orl>/Reln<rl-Orl> PMID:17494763
- Rora (RAR-related orphan receptor alpha): Rora<sg>/Rora<sg> PMID:10321020
- Tshz1 (teashirt zinc finger family member 1): Tshz1<tm1Garr>/Tshz1<tm2.2Garr> PMID:24487590

Further genes annotated to more specific terms (2):
- Dlx5 (distal-less homeobox 5)
- Plxnb2 (plexin B2)

Phenotype: abnormal olfactory bulb granule cell layer morphology
any structural anomaly of the olfactory bulb layer consisting primarily of multiple small, round neurons that lack axons
Identifier: MP:0009949
Synonyms: abnormal olfactory bulb GC layer morphology
Parent terms: is a abnormal olfactory bulb layer morphology
Child terms with annotated genes: abnormal olfactory bulb granule cell morphology (3)
